# regulation of telomere maintenance

Organism: Gallus gallus
Source: Gene Ontology annotations
Aspect: biological process
Evidence codes: IBA biological aspect of ancestor; IEA electronic annotation

Any process that modulates the frequency, rate or extent of a process that affects and monitors the activity of telomeric proteins and the length of telomeric DNA.

Genes annotated directly (1):
- YLPM1 (YLP motif containing 1): involved in, IBA

Genes annotated directly: involved in, IEA (8):
- A0A8V0XUV6
- HDAC8 (histone deacetylase 8)
- MCRS1 (microspherule protein 1)
- MYC (v-myc avian myelocytomatosis viral oncogene homolog)
- SMG1 (SMG1, nonsense mediated mRNA decay associated PI3K related kinase)
- SMG5 (SMG5, nonsense mediated mRNA decay factor)
- SMG6 (SMG6 nonsense mediated mRNA decay factor)
- UPF1 (UPF1, RNA helicase and ATPase)

Further genes annotated to more specific terms (36):
ACD ACTL6A ACTR8 ATM ATRX DCP2 DHX36 ERCC4 EXOSC10 GN3L GNL3 HNRNPU INO80 INO80C INO80D MRE11 NABP2 NAT10 NBN NFRKB PARN PIF1 PINX1 POT1 PTGES3
RAD50 RTEL1 SLX4 STN1 TEN1 TERF1 TERF2 TNKS TNKS2 XRCC5 YY2

Identifier: GO:0032204
Parent terms: is a regulation of chromosome organization; is a regulation of DNA metabolic process
Regulates: regulates telomere maintenance
Child terms with annotated genes: negative regulation of telomere maintenance (23); positive regulation of telomere maintenance (22); regulation of telomere maintenance via recombination (1); regulation of telomere capping (9); regulation of telomere maintenance via telomere lengthening (22); regulation of t-circle formation (3); regulation of telomere maintenance in response to DNA damage (9); regulation of telomeric loop disassembly (4)
